# L-glutamine:sodium symporter activity

Organism: Rattus norvegicus
Source: Gene Ontology annotations
Aspect: molecular function
Evidence codes: IEA electronic annotation; ISO sequence orthology; ISS sequence or structural similarity

Enables the transfer of a solute or solutes from one side of a membrane to the other according to the reaction: L-glutamine(out) + Na+(out) = L-glutamine(in) + Na+(in).

Genes annotated directly (1):
- Slc38a7 (solute carrier family 38, member 7): enables, ISS; IEA; ISO

Identifier: GO:0140902
Synonyms: glutamine:sodium symporter activity; sodium:glutamine symporter activity; sodium:L-glutamine symporter activity
Parent terms: is a neutral L-amino acid:sodium symporter activity; is a L-glutamine transmembrane transporter activity; is a alanine:sodium symporter activity
